leukocyte activation
Homo sapiens, miEAA, miRPathDB GO Biological process mature

microRNAs (45):
hsa-miR-1-3p, hsa-miR-1181, hsa-miR-124-3p, hsa-miR-125a-5p, hsa-miR-125b-5p, hsa-miR-126-3p, hsa-miR-130a-3p, hsa-miR-133a-3p, hsa-miR-133b, hsa-miR-146a-5p, hsa-miR-148a-3p, hsa-miR-148b-3p, hsa-miR-152-3p, hsa-miR-155-5p, hsa-miR-15b-5p, hsa-miR-195-5p, hsa-miR-199a-5p, hsa-miR-19a-3p, hsa-miR-200a-3p, hsa-miR-200c-3p, hsa-miR-205-5p, hsa-miR-21-5p, hsa-miR-214-3p, hsa-miR-218-5p, hsa-miR-22-3p,
hsa-miR-223-3p, hsa-miR-224-5p, hsa-miR-23a-3p, hsa-miR-23b-3p, hsa-miR-27a-3p, hsa-miR-27a-5p, hsa-miR-29b-3p, hsa-miR-30a-5p, hsa-miR-30c-5p, hsa-miR-3191-5p, hsa-miR-324-3p, hsa-miR-34a-5p, hsa-miR-34c-5p, hsa-miR-378a-3p, hsa-miR-451a, hsa-miR-505-3p, hsa-miR-582-5p, hsa-miR-625-3p, hsa-miR-9-3p, hsa-miR-9-5p
